Phenotype: Elevated urinary cytidine
Species: Homo sapiens
Database: Human Phenotype Ontology gene annotations
Description: Increased levels of urinary cytidine, a pyrimidine nucleoside in which cytosine is attached to ribofuranose via a beta-N1 glycosidic bond.
Identifier: HP:0032573
Parent terms: is a Abnormal urinary pyrimidine level

Genes with this phenotype in their diseases (1):
- SLC28A1 (solute carrier family 28 member 1): Uridine-Cytidineuria (OMIM:618477)
